Disease: amino acid metabolic disorder
Species: Mus musculus
Database: Alliance of Genome Resources disease annotations
Description: An inherited metabolic disorder that is characterized by impaired synthesis and degradation of amino acids.
Identifier: DOID:9252
Synonyms: amino acid metabolism, inborn error; amino acid metabolism, inborn errors; Amino Acid Metabolism, Inherited Disorders; Congenital Amino Acidopathy; inborn amino acid metabolism disorders; inborn amino acidopathies
Parent terms: is a inherited metabolic disorder
Child terms with annotated genes: hypermethioninemia (5); 2-hydroxyglutaric aciduria (5); serine deficiency (3); methylmalonic aciduria and homocystinuria type cblG (1); adenylosuccinase lyase deficiency (1); cerebral creatine deficiency syndrome (3); hydroxyprolinemia (1); organic acidemia (35); GABA aminotransferase deficiency (1); succinic semialdehyde dehydrogenase deficiency (1); gamma-amino butyric acid metabolism disorder (2); multiple acyl-CoA dehydrogenase deficiency (4); lysinuric protein intolerance (1); dicarboxylic aminoaciduria (1); Brunner syndrome (1); 3-hydroxyisobutryl-CoA hydrolase deficiency (1); CASGID syndrome (1); diphthamide deficiency syndrome (3); mitochondrial short-chain enoyl-CoA hydratase 1 deficiency (1); 3-hydroxy-3-methylglutaryl-CoA lyase deficiency (2); neurodevelopmental disorder with spastic paraplegia and microcephaly (1); neurodevelopmental disorder with cardiomyopathy, spasticity, and brain abnormalities (1); congenital glutamine deficiency (1); developmental and epileptic encephalopathy 116 (1); immunodeficiency, developmental delay, and hypohomocysteinemia (1); mitochondrial DNA depletion syndrome 5 (1); hyperprolinemia (2); glutathione synthetase deficiency (1); tetrahydrobiopterin (BH4)-deficient hyperphenylalaninemia (4); HMG-CoA synthase 2 deficiency (1); oxoglutarate dehydrogenase deficiency (2); dimethylglycine dehydrogenase deficiency (1); aromatic L-amino acid decarboxylase deficiency (1); branched-chain keto acid dehydrogenase kinase deficiency (1); cystathioninuria (1); gamma-glutamyl transpeptidase deficiency (1); pentosuria (1); fumarase deficiency (1); isolated sulfite oxidase deficiency (1); 2-aminoadipic 2-oxoadipic aciduria (1); prolidase deficiency (1); carboxypeptidase N deficiency (1); congenital nonspherocytic hemolytic anemia 7 (1); familial hypertryptophanemia (1); nuclear type mitochondrial complex I deficiency 20 (1); hydroxykynureninuria (1); leucine-sensitive hypoglycemia of infancy (1); sarcosinemia (2); Hartnup disease (1); systemic primary carnitine deficiency disease (2); propionic acidemia (2); beta-ketothiolase deficiency (1); isovaleric acidemia (1); multiple carboxylase deficiency (2); Albinism (45); Valinemia (1); Glutaric Aciduria (2); homocystinuria (11); histidine metabolism disease (2); cystinuria (3)
Evidence codes: IEA electronic annotation

Associated genes (44):
- Acad8 (acyl-Coenzyme A dehydrogenase family, member 8): implicated via orthology, IEA based on ACAD8 (Hsa)
- Acadsb (acyl-Coenzyme A dehydrogenase, short/branched chain): implicated via orthology, IEA based on ACADSB (Hsa)
- Acy1 (aminoacylase 1): implicated via orthology, IEA based on ACY1 (Hsa)
- Agxt2 (alanine-glyoxylate aminotransferase 2): implicated via orthology, IEA based on AGXT2 (Hsa)
- Aldh18a1 (aldehyde dehydrogenase 18 family, member A1): implicated via orthology, IEA based on P5cs (Dme)
- Aldh6a1 (aldehyde dehydrogenase family 6, subfamily A1): implicated via orthology, IEA based on ALDH6A1 (Hsa)
- Asl (argininosuccinate lyase): implicated via orthology, IEA based on ASL (Hsa)
- Bcat1 (branched chain aminotransferase 1, cytosolic): implicated via orthology, IEA based on Bcat (Dme)
- Bcat2 (branched chain aminotransferase 2, mitochondrial): implicated via orthology, IEA based on Bcat (Dme)
- Cth (cystathionine gamma lyase): implicated via orthology, IEA based on CTH (Hsa)
- Echs1 (enoyl Coenzyme A hydratase, short chain, 1, mitochondrial): implicated via orthology, IEA based on Echs1 (Dme)
- Gamt (guanidinoacetate methyltransferase): implicated via orthology, IEA based on GAMT (Hsa)
- Gcsh (glycine cleavage system protein H (aminomethyl carrier)): marker via orthology, IEA based on GCSH (Hsa)
- Gls (glutaminase): implicated via orthology, IEA based on GLS (Hsa)
- Glul (glutamate-ammonia ligase): implicated via orthology, IEA based on Gs2 (Dme)
- Gpt (glutamic pyruvic transaminase, soluble): implicated via orthology, IEA based on Alat (Dme)
- Gpt2 (glutamic pyruvate transaminase (alanine aminotransferase) 2): implicated via orthology, IEA based on Alat (Dme)
- Gstz1 (glutathione transferase zeta 1 (maleylacetoacetate isomerase)): implicated via orthology, IEA based on GSTZ1 (Hsa)
- Hibadh (3-hydroxyisobutyrate dehydrogenase): implicated via orthology, IEA based on Hibadh (Dme)
- Hibch (3-hydroxyisobutyryl-Coenzyme A hydrolase): implicated via orthology, IEA based on Hibch (Dme)
- Hmgcl (3-hydroxy-3-methylglutaryl-Coenzyme A lyase): implicated via orthology, IEA based on HMGCL (Hsa), Hmgcl (Dme)
- Hmgcll1 (3-hydroxymethyl-3-methylglutaryl-Coenzyme A lyase-like 1): implicated via orthology, IEA based on Hmgcl (Dme)
- Hykk (hydroxylysine kinase 1): implicated via orthology, IEA based on Hykk (Dme)
- Ivd (isovaleryl coenzyme A dehydrogenase): implicated via orthology, IEA based on IVD (Hsa)
- Kmo (kynurenine 3-monooxygenase): implicated via orthology, IEA based on cn (Dme)
- Mat1a (methionine adenosyltransferase 1A): implicated via orthology, IEA based on Sams (Dme)
- Mat2a (methionine adenosyltransferase 2A): implicated via orthology, IEA based on Sams (Dme)
- Mcee (methylmalonyl CoA epimerase): implicated via orthology, IEA based on MCEE (Hsa)
- Nags (N-acetylglutamate synthase): implicated via orthology, IEA based on NAGS (Hsa)
- Nat8l (N-acetyltransferase 8-like): implicated via orthology, IEA based on ASPNAT (Hsa)
- Oat (ornithine aminotransferase): implicated via orthology, IEA based on oatr-1 (Cel)
- Oplah (5-oxoprolinase (ATP-hydrolysing)): implicated via orthology, IEA based on OPLAH (Hsa)
- Pcca (propionyl-Coenzyme A carboxylase, alpha polypeptide): implicated via orthology, IEA based on PCCA (Hsa)
- Pccb (propionyl Coenzyme A carboxylase, beta polypeptide): implicated via orthology, IEA based on PCCB (Hsa)
- Phgdh (3-phosphoglycerate dehydrogenase): implicated via orthology, IEA based on PHGDH (Hsa)
- Prodh (proline dehydrogenase): implicated via orthology, IEA based on PRODH (Hsa)
- Shmt1 (serine hydroxymethyltransferase 1 (soluble)): implicated via orthology, IEA based on Shmt (Dme)
- Shmt2 (serine hydroxymethyltransferase 2 (mitochondrial)): implicated via orthology, IEA based on Shmt (Dme)
- Slc25a15 (solute carrier family 25 (mitochondrial carrier ornithine transporter), member 15): implicated via orthology, IEA based on SLC25A15 (Hsa)
- Slc36a2 (solute carrier family 36 (proton/amino acid symporter), member 2): implicated via orthology, IEA based on SLC36A2 (Hsa)
- Tars1 (threonyl-tRNA synthetase 1): implicated via orthology, IEA based on THS1 (Sce)
- Tars2 (threonyl-tRNA synthetase 2, mitochondrial (putative)): implicated via orthology, IEA based on THS1 (Sce)
- Tars3 (threonyl-tRNA synthetase 3): implicated via orthology, IEA based on THS1 (Sce)
- Tyr (tyrosinase): implicated via orthology, IEA based on Tyr (Rno)

Further genes annotated to more specific terms (202):
Aass, Abat, Abcc8, Acad9, Acat1, Acsf3, Adk, Adsl, Ahcy, Ahcyl, Aldh4a1, Aldh5a1, Amt, Ap3b1, Ap3d1, Apoe, Arg1, Arg2, Ass1, Atp1a1, Atp1a2, Auh, Bche, Bckdha, Bckdhb,
Bckdk, Bloc1s1, Bloc1s2, Bloc1s3, Bloc1s4, Bloc1s5, Bloc1s6, Bola3, Btd, Ca2, Cacna1f, Cad, Camkmt, Cat, Cbs, Ccl2, Ccl5, Ccz1, Cd320, Clpb, Cpn1, Cps1, Cxcl1, Cxcl2, Cxcl3,
Cxcl5, Cxcr4, D2hgdh, Dbt, Dct, Dcxr, Ddc, Dhtkd1, Dld, Dmgdh, Dnajc12, Dnajc19, Dph1, Dph2, Dph5, Dtnbp1, Duox1, Duox2, Dyrk1a, Ece1, Echdc2, Ednra, Etfa, Etfb, Etfdh,
F10, F12, F2, F8, Fah, Fh1, Fkbp1a, G6pd2, G6pdx, Gatm, Gcdh, Gch1, Gclc, Ggt1, Gldc, Gnmt, Gpr143, Gpx1, Gria1, Grin2a, Grin2b, Gss, Hal, Hcfc1, Hgd,
Hlcs, Hmgcs2, Hnf1a, Hpd, hph1, Hps1, Hps3, Hps4, Hps5, Hps6, Htra2, Icam1, Idh1, Idh2, Igfbp3, Kit, Kxd1, Kynu, L2hgdh, Lipt2, Lmbrd1, Lrmda, Lyst, Maoa, Mc1r,
Mccc1, Mccc2, Mest, Mitf, Mlph, Mmaa, Mmab, Mmachc, Mmadhc, Mmut, Mrs2, Mthfr, Mtr, Mtrr, Myo5a, Myo5b, Myo5c, Nefh, Nfe2l2, Ngf, Nppb, Nsf, Oca2, Ogdh, Ogdhl,
Opa3, Otc, Pah, Pcbd1, Pepd, Ppm1k, Prdx1, Prodh2, Psat1, Psph, Pts, Qdpr, Rab27a, Rab38, Rabggta, sar, Sardh, Serac1, Slc1a1, Slc22a21, Slc22a5, Slc24a5, Slc25a1, Slc25a12, Slc25a13,
Slc25a18, Slc25a2, Slc25a32, Slc3a1, Slc45a2, Slc6a19, Slc6a8, Slc6a9, Slc7a11, Slc7a7, Slc7a9, Snai2, Snapin, Sod2, Sucla2, Sugct, Suox, Tafazzin, Tat, Tdo2, Thap11, Timm50, Tyrp1, Uroc1, Vps33a,
Wdfy3, Wdfy4
